Organism: Homo sapiens
Source: miEAA, miRTarBase mature

microRNAs (32):
hsa-miR-221-5p, hsa-miR-6807-5p, hsa-miR-3974, hsa-miR-6502-3p, hsa-miR-4715-3p, hsa-miR-664a-5p, hsa-miR-508-5p, hsa-miR-6720-5p, hsa-miR-4793-3p, hsa-miR-4252, hsa-miR-4433a-3p, hsa-miR-4786-5p, hsa-miR-6888-5p, hsa-miR-3938, hsa-miR-4738-3p, hsa-miR-766-3p, hsa-miR-136-5p, hsa-miR-3156-5p, hsa-miR-433-5p, hsa-miR-7161-3p, hsa-miR-6716-3p, hsa-miR-3679-3p, hsa-miR-8073, hsa-miR-6840-5p, hsa-miR-4793-5p,
hsa-miR-3064-3p, hsa-miR-4768-3p, hsa-miR-6849-3p, hsa-miR-7703, hsa-miR-4794, hsa-miR-4683, hsa-miR-6512-3p

microRNA set: ENPP1
